Gene list: MP:0005501 abnormal skin physiology
Species: Mus musculus
Database: Enrichr library MGI Mammalian Phenotype 2017
Set type: genes associated with a phenotype

Genes (31):
- Ifng (interferon gamma)
- Chuk (conserved helix-loop-helix ubiquitous kinase)
- Jup (junction plakoglobin)
- F2rl1 (F2R like trypsin receptor 1)
- Wdr48 (WD repeat domain 48)
- Snap29 (synaptosomal-associated protein 29)
- Cdkn1a (cyclin dependent kinase inhibitor 1A)
- Ltc4s (leukotriene C4 synthase)
- Cdh5 (cadherin 5)
- Ctnna1 (catenin alpha 1)
- Slc27a4 (solute carrier family 27 (fatty acid transporter), member 4)
- Gata1 (GATA binding protein 1)
- Rassf9 (Ras association (RalGDS/AF-6) domain family (N-terminal) member 9)
- Mir205 (microRNA 205)
- Zdhhc21 (zinc finger, DHHC domain containing 21)
- Tgm3 (transglutaminase 3, E polypeptide)
- Il4 (interleukin 4)
- Fbn1 (fibrillin 1)
- Thbs1 (thrombospondin 1)
- Cdkn2a (cyclin dependent kinase inhibitor 2A)
- Jdp2 (Jun dimerization protein 2)
- TP63
- Flg (filaggrin)
- Gsdma3 (gasdermin A3)
- Sgpp1 (sphingosine-1-phosphate phosphatase 1)
- Abhd5 (abhydrolase domain containing 5)
- Mir21a (microRNA 21a)
- Dgkd (diacylglycerol kinase, delta)
- Itgb4 (integrin beta 4)
- Scd1 (stearoyl-Coenzyme A desaturase 1)
- Col5a2 (collagen, type V, alpha 2)
